FAR2 (Homo sapiens): relations recorded in curated interaction databases

FAR2 interacts with AKAP1 (BioGRID) [PMID 34079125]; ASIC2 (BioGRID) [PMID 33961781]; ATP2A1 (BioGRID) [PMID 33961781]; ATP2A3 (BioGRID) [PMID 33961781]; ATP2B2 (IntAct/BioGRID) [PMID 28514442, 33961781]; B4GAT1 (IntAct/BioGRID) [PMID 28514442, 33961781]; C3orf18 (BioGRID) [PMID 33961781]; CCNF (BioGRID) [PMID 36114006]; CD3D (BioGRID) [PMID 33961781]; CHRNA3 (IntAct/BioGRID) [PMID 28514442, 33961781]; CHRNA4 (BioGRID) [PMID 33961781]; CLEC2B (BioGRID) [PMID 33961781]; CMTM5 (BioGRID) [PMID 33961781]; CTLA4 (BioGRID) [PMID 33961781]; CUL3 (BioGRID) [PMID 35563538]; CXCR4 (BioGRID) [PMID 33961781]; ERGIC3 (BioGRID) [PMID 26186194]; GRPR (IntAct/BioGRID) [PMID 28514442]; HCST (BioGRID) [PMID 33961781]; HLA-DRA (BioGRID) [PMID 33961781]; IQCF1 (BioGRID) [PMID 26186194, 33961781]; KCNA2 (BioGRID) [PMID 33961781]; LDLRAD1 (BioGRID) [PMID 33961781]; NIPAL1 (BioGRID) [PMID 33961781]; PCDHGB1 (IntAct/BioGRID) [PMID 28514442, 33961781].
FAR2 interacts with PEX19 (IntAct/BioGRID) [PMID 26186194, 28514442, 33961781]; PEX3 (BioGRID) [PMID 34079125]; PPP1R15A (IntAct) [PMID 29109149]; RAMP2 (BioGRID) [PMID 33961781]; SAAL1 (BioGRID) [PMID 33961781]; SCN3B (IntAct/BioGRID) [PMID 28514442, 33961781]; SLC31A1 (BioGRID) [PMID 33961781]; SLC39A12 (IntAct/BioGRID) [PMID 28514442, 33961781]; SLC39A4 (IntAct/BioGRID) [PMID 26186194, 28514442, 33961781]; TMEM130 (BioGRID) [PMID 33961781]; TMEM74 (BioGRID) [PMID 33961781]; TSPAN15 (BioGRID) [PMID 33961781]; TTYH1 (BioGRID) [PMID 33961781]; VNN2 (IntAct/BioGRID) [PMID 28514442, 33961781]; VSIG4 (BioGRID) [PMID 26186194]; ZP2 (BioGRID) [PMID 33961781].